Organism: Homo sapiens
Source: Enrichr library COVID-19 Related Gene Sets 2021
Set type: gene sets from coronavirus studies: infection signatures, host interactors and screen hits
Resource: https://maayanlab.cloud/covid19/

Genes (459):
ABCG2, ABHD16A, ABHD3, ABHD5, ABTB2, ACOT4, ACTG1, ACYP2, ADGRF1, ADGRG6, ADNP2, AGA, AGPS, AGR2, AHCY, AHCYL2, AHR, AKIRIN1, AKR1B10, AKR1C1, AKR1C2, AKR1C3, ALDH1A1, ALDH1A3, ALG2,
AMD1, AMOTL2, ANKRD13C, ANO1, ANXA1, ANXA10, ANXA13, ANXA2, ANXA4, ANXA9, ARC, AREG, ARG2, ARHGAP42, ARHGEF35, ARL14, ASCC3, ASNSD1, ATG5, ATP2B1, ATP6V0A2, ATP6V1C1, ATP6V1D, ATP9B, BAAT,
BAG3, BAMBI, BCAS1, BCCIP, BHLHE41, BICC1, BLZF1, BMAL2, BOLA3, BORCS7, BTBD10, C4BPB, CA1, CA2, CACYBP, CALM2, CAMK2N1, CASP7, CAV1, CAV2, CBX4, CCDC71L, CCL15, CCNC, CD24,
CD47, CD55, CDK2AP1, CDKN2B, CEP76, CFTR, CGN, CHAC1, CHAC2, CIAPIN1, CLDN1, CLDN23, CLIC5, CLN5, CLTB, CLU, COA6, COMMD8, COMT, COPS9, CORO2A, COX7A2, COXFA4, CRNKL1, CRYAB,
CRYZ, CRYZL1, CTSL, CUL2, CXCL2, CXCL3, CXCL8, CYCS, CYP2C18, CYP2C19, DCAF13, DCDC2, DCUN1D1, DEGS1, DHX15, DHX35, DKK1, DNAJA1, DNAJB9, DNAJC9, DNTTIP2, DPH3, DSC3, DSEL, DTWD2,
DUSP1, DUSP11, DUSP14, DYNLT1, EBNA1BP2, EDN1, EGR1, ELOVL7, EMP1, ENTPD7, EPAS1, EPHA2, EREG, ETHE1, F2RL1, F3, FABP2, FABP5, FAM177A1, FAS, FASTKD1, FBXL5, FDX1, FERMT1, FGFBP1,
FLRT3, FOXN2, FRMD3, FRS2, FSIP2, FSTL1, FUNDC1, FUT4, GADD45A, GADD45B, GCH1, GCLM, GCNT3, GEM, GHITM, GJB3, GK, GLRX2, GPAT3, GPD1L, GRHL3, GSKIP, GTF2A2, GTF2B, GTF2H5,
GUCA2A, HAT1, HBEGF, HIGD1A, HNRNPF, HNRNPLL, HNRNPM, HOPX, HPGD, HPSE, HS3ST1, HSD11B2, HSD17B10, HSPA1A, HSPA2, HSPA6, HSPA8, HSPBP1, HSPH1, HUS1, ID1, ID2, ID3, IER5, IFI27,
IFI27L2, IFI6, IFIH1, IL18, IL1R2, IL1RN, IL33, INPP1, ITGB1BP1, JUN, JUNB, KALRN, KATNA1, KCTD1, KDM6A, KIFAP3, KITLG, KLHL5, KRT10, KRT17, KRT20, KRT23, KRT7, LACTB2, LGALS3,
LGR4, LMO4, LOXL4, LRRC1, LRRC66, LSM10, LXN, LY6D, LYSMD3, MAL2, MB21D2, MBNL3, MCC, MCL1, MCRS1, MCUR1, ME1, MED8, MFSD1, MFSD2A, MGST2, MGST3, MID1IP1, MLKL, MMP1,
MMP28, MOB3B, MPC1, MRPL18, MRPL19, MRPL20, MRPL33, MRPL41, MRPL47, MRPS18C, MRPS21, MT1E, MT1G, MTA2, MTRNR2L1, MYD88, MYL12B, NAGK, NAT1, NBN, NCBP1, NCDN, NCEH1, NCOA7, NDUFB3,
NGDN, NHSL1, NIPAL1, NLN, NME1, NMI, NMUR2, NQO1, NR2C2AP, NR4A2, NT5C2, NUP35, NUS1, OAS1, ODC1, OGFOD3, OPA1, OSTM1, OVOL2, PALLD, PCDH7, PDE12, PDLIM2, PDLIM5, PHACTR2,
PHGR1, PHKA1, PHLDA2, PID1, PIGG, PIP5K1B, PJA1, PKIB, PKP2, PLAC8, PLCD3, PLK2, PLSCR1, PLXNA2, PMAIP1, POLR2F, POLR2K, POLR2L, POMP, PPM1D, PPP1R15A, PPP2CB, PPP4R1, PRKAG2, PRMT6,
PRPF3, PRR5L, PSAT1, PSMA5, PSMB6, PSMC2, PSMC4, PSMD1, PSMD14, PSMD6, PSMD9, PTP4A1, PYCARD, RAB10, RAB18, RAB27B, RAB2A, RABGGTB, RALA, RAP1B, RAP2B, RARRES1, RBM3, RBM45, RGS16,
RGS2, RHOB, RIPK2, RND3, RNF139, ROMO1, RPF1, RPP30, RPS6KA1, RTCA, RWDD3, S100A10, S100A11, S100P, SACM1L, SAMD4A, SEC11C, SEC23B, SERPINB5, SERPINB6, SERPINB8, SF3B4, SFPQ, SFT2D2, SFTA2,
SGK1, SGMS2, SHTN1, SKIL, SLC20A2, SLC25A24, SLC25A32, SLC25A33, SLC25A46, SLC26A3, SLC36A1, SMAGP, SMG8, SNAP23, SNRPG, SOCS3, SP140L, SPAG1, SRI, SRP19, SRSF2, STEAP1, STK38, STRAP, STX11,
SULT1E1, SURF2, TACSTD2, TAF2, TAF9, TEX30, TGS1, THBS1, TIMCC, TIMM17A, TIMM23, TIMM8B, TM4SF1, TMCC3, TMCO1, TMED9, TMEM126A, TMEM126B, TMEM14A, TMEM230, TNNC1, TOM1L2, TPM1, TPM4, TPMT,
TRA2B, TRAF4, TRAPPC13, TRAPPC3, TRAPPC8, TRIAP1, TRIB1, TRIM16, TRIM36, TRUB1, TSFM, TSPAN2, TSPAN8, TUBA1C, TUBB3, TUBG1, TXNDC17, TXNDC9, TYK2, UBE2A, UBE2N, UGT2B15, UGT8, UNC13D, USP42,
VPS29, XRCC4, YTHDC2, ZCCHC10, ZMPSTE24, ZMYM4, ZNF649, ZNF697, ZXDC

Gene list: 500 genes up-regulated by SARS-CoV-2 in human intestinal organoids from GSE149312 expansion 24h
Study: GSE149312
